# Prothrombin G20210A mutation

Organism: Homo sapiens
Source: DisGeNET, all sources
Class: Disease or Syndrome

Score 0.1 to 0.3 (2):
- F5 (coagulation factor V)
- MTHFR (methylenetetrahydrofolate reductase)

Score below 0.1, mostly text-mined (18):
- F2 (coagulation factor II, thrombin)
- LPA (lipoprotein(a))
- SERPINE1 (serpin family E member 1)
- COX8A (cytochrome c oxidase subunit 8A)
- ATD (asphixiating thoracic dystrophy (chondroectodermal dysplasia-like syndrome))
- CPB2 (carboxypeptidase B2)
- ACE (angiotensin I converting enzyme)
- F8 (coagulation factor VIII)
- FGB (fibrinogen beta chain)
- G6PD (glucose-6-phosphate dehydrogenase)
- HRG (histidine rich glycoprotein)
- ITGB3 (integrin subunit beta 3)
- SERPINB2 (serpin family B member 2)
- PROS1 (protein S)
- SCN5A (sodium voltage-gated channel alpha subunit 5)
- SLC25A24 (solute carrier family 25 member 24)
- ANAPC1 (anaphase promoting complex subunit 1)
- IL31RA (interleukin 31 receptor A)

UMLS: C2584409
